Organism: Mus musculus
Source: Gene Ontology annotations
Aspect: biological process
Evidence codes: IBA biological aspect of ancestor; IEA electronic annotation; IMP mutant phenotype; ISO sequence orthology

Genes annotated directly (5):
- Abat (4-aminobutyrate aminotransferase): involved in, IMP PMID:36192601; ISO; IEA
- Aldh1a1 (aldehyde dehydrogenase family 1, subfamily A1): involved in, IMP PMID:26430123
- Aldh5a1 (aldhehyde dehydrogenase family 5, subfamily A1): acts upstream of or within, IMP PMID:11544478; IMP PMID:12067239; IMP PMID:15262267; IMP (occurs in brain) PMID:16504488; 1 more | involved in, IMP PMID:11544478; IEA; ISO
- Gad1 (glutamate decarboxylase 1): involved in, IMP PMID:9177246; ISO; IEA
- Gad2 (glutamic acid decarboxylase 2): involved in, IBA; ISO

GO term: GABA shunt
The chemical reactions and pathways resulting in the formation of succinate from L-glutamate via gamma-aminobutyrate (GABA), bypassing two steps of the TCA cycle. It operates through the sequential conversion of glutamate to GABA by glutamate decarboxylase, transamination of GABA to succinic semialdehyde by GABA transaminase, and oxidation of succinic semialdehyde to succinate by succinate semialdehyde dehydrogenase.
Identifier: GO:0006540
Synonyms: 4-aminobutyrate shunt; gamma aminobutyrate shunt; gamma-aminobutyrate shunt; glutamate decarboxylation to succinate
Parent terms: is a succinate metabolic process; is a glutamate metabolic process; is a proteinogenic amino acid metabolic process
